Organism: Caenorhabditis elegans
Source: WormEnrichr library Anatomic Associations WormBase 2018
Set type: genes associated with an anatomical structure

Genes (9):
ace-2, cfi-1, cho-1, crim-1, dbl-1, ptl-1, unc-129, unc-17, vab-7

Gene set: DB3(WBbt:0004844)
